Organism: Homo sapiens
Source: miEAA, miRBase Seed family mature

microRNAs (1):
- hsa-miR-6501-5p

microRNA set: GUUGCCA
